regulation of oxidative phosphorylation
Homo sapiens, Harmonizome dataset GO Biological Process Annotations 2023

Any process that modulates the frequency, rate or extent of the chemical reactions and pathways resulting in the phosphorylation of ADP to ATP that accompanies the oxidation of a metabolite through the operation of the respiratory chain. Oxidation of compounds establishes a proton gradient across the membrane, providing the energy for ATP synthesis. (Gene Ontology, GO_0002082)

Link: http://amigo.geneontology.org/amigo/term/GO_0002082
Set type: biological process
Association: gene-biological process associations from curated gene annotations
Measurement: association by literature curation

Genes (18):
ABCD1, ACTN3, AK4, ATP7A, COX7A1, COX7A2, COX7A2L, COX7A2P2, MACROH2A1, MLXIPL, NUPR1, PDE12, PINK1, PPIF, SHMT2, SLC25A33, UQCC2, VCP
